antimony trioxide
Homo sapiens, Harmonizome dataset CTD Gene-Chemical Interactions

Link: http://ctdbase.org/detail.go?type=chem&acc=C037554
Set type: chemical
Association: gene-chemical associations by manual literature curation
Measurement: association by literature curation

Genes (8):
- SUMO1 (small ubiquitin like modifier 1)
- PML (PML nuclear body scaffold)
- MAPK8 (mitogen-activated protein kinase 8)
- MAP2K4 (mitogen-activated protein kinase kinase 4)
- RARA (retinoic acid receptor alpha)
- PARP1 (poly(ADP-ribose) polymerase 1)
- CHRNA4 (cholinergic receptor nicotinic alpha 4 subunit)
- CHRNB2 (cholinergic receptor nicotinic beta 2 subunit)
